anterior segment dysgenesis
Homo sapiens, Harmonizome dataset HPO Gene-Disease Associations

Abnormal development (dysgenesis) of the anterior segment of the eye globe. These structures are mainly of mesenchymal origin. (Human Phenotype Ontology, HP_0007700)

Link: http://compbio.charite.de/hpoweb/showterm?id=HP:0007700
Set type: phenotype
Association: gene-phenotype associations by mapping disease genes to disease phenotypes
Measurement: association by data aggregation

Genes (11):
- B3GLCT (beta 3-glucosyltransferase)
- CRPPA (CDP-L-ribitol pyrophosphorylase A)
- FOXE3 (forkhead box E3)
- JAG1 (jagged canonical Notch ligand 1)
- PIK3R1 (phosphoinositide-3-kinase regulatory subunit 1)
- PITX2 (paired like homeodomain 2)
- PITX3 (paired like homeodomain 3)
- POMT1 (protein O-mannosyltransferase 1)
- POMT2 (protein O-mannosyltransferase 2)
- PXDN (peroxidasin)
- SLC38A8 (solute carrier family 38 member 8)
